Organism: Mus musculus
Source: miEAA, miRBase Seed family mature

microRNAs (1):
mmu-miR-12189-3p

microRNA set: UGGCCUG
